Organism: Escherichia coli K-12
Source: Gene Ontology annotations
Aspect: molecular function
Evidence codes: EXP inferred from experiment; IBA biological aspect of ancestor; IEA electronic annotation; IMP mutant phenotype

Genes annotated directly (3):
- glcD: enables, EXP PMID:4557653; IMP PMID:8606183; IEA; IBA
- glcE: enables, EXP PMID:4557653; IMP PMID:8606183; IEA
- glcF: enables, EXP PMID:4557653; IMP PMID:8606183; IEA; IBA

GO term: glycolate dehydrogenase activity
Catalysis of the reaction: A + glycolate = AH(2) + glyoxylate.
Identifier: GO:0019154
Parent terms: is a oxidoreductase activity, acting on CH-OH group of donors
